microRNA set: mitochondrial proton-transporting ATP synthase complex, coupling factor F(o) (GO:0000276)
Species: Homo sapiens
Database: miEAA, GO Annotations indirect mature

microRNAs (155):
hsa-miR-138-2-3p, hsa-miR-429, hsa-miR-8082, hsa-miR-646, hsa-miR-3198, hsa-miR-548i, hsa-miR-548ap-5p, hsa-miR-1267, hsa-miR-411-5p, hsa-miR-15a-5p, hsa-miR-3167, hsa-miR-3146, hsa-miR-6753-3p, hsa-miR-548as-5p, hsa-miR-5590-3p, hsa-miR-744-5p, hsa-miR-148a-5p, hsa-miR-548ab, hsa-miR-6741-5p, hsa-miR-4301, hsa-miR-6832-5p, hsa-miR-518f-5p, hsa-miR-548c-3p, hsa-miR-3117-5p, hsa-miR-5189-3p,
hsa-miR-522-5p, hsa-miR-503-5p, hsa-miR-548h-5p, hsa-miR-548ay-5p, hsa-miR-3116, hsa-miR-18b-3p, hsa-miR-548c-5p, hsa-miR-3675-3p, hsa-miR-3664-5p, hsa-miR-10a-5p, hsa-miR-6736-5p, hsa-miR-92b-3p, hsa-miR-548k, hsa-miR-548ar-5p, hsa-miR-4803, hsa-miR-16-5p, hsa-miR-1468-3p, hsa-miR-1270, hsa-miR-6768-5p, hsa-miR-620, hsa-miR-569, hsa-miR-6771-3p, hsa-miR-548au-5p, hsa-miR-653-5p, hsa-miR-452-5p,
hsa-miR-548bb-5p, hsa-miR-6838-5p, hsa-miR-548l, hsa-miR-193b-5p, hsa-miR-142-5p, hsa-miR-548p, hsa-miR-744-3p, hsa-miR-559, hsa-miR-519b-5p, hsa-miR-548ak, hsa-miR-3190-5p, hsa-miR-548av-5p, hsa-miR-27b-3p, hsa-miR-629-5p, hsa-miR-4777-5p, hsa-miR-4309, hsa-miR-374a-5p, hsa-miR-4524a-5p, hsa-miR-383-5p, hsa-miR-185-5p, hsa-miR-424-5p, hsa-miR-3135b, hsa-miR-548ad-5p, hsa-miR-7107-3p, hsa-miR-548am-5p,
hsa-miR-3192-3p, hsa-miR-100-5p, hsa-miR-4517, hsa-miR-548s, hsa-miR-518e-5p, hsa-miR-33a-3p, hsa-miR-548b-5p, hsa-miR-4762-3p, hsa-miR-4438, hsa-miR-548aq-5p, hsa-miR-548ae-5p, hsa-miR-548y, hsa-miR-4531, hsa-miR-425-5p, hsa-miR-889-3p, hsa-miR-488-5p, hsa-miR-526a-5p, hsa-miR-7151-3p, hsa-miR-4672, hsa-miR-192-5p, hsa-miR-548w, hsa-miR-877-5p, hsa-miR-545-3p, hsa-miR-3926, hsa-miR-4701-3p,
hsa-miR-181c-3p, hsa-miR-4676-3p, hsa-miR-892c-3p, hsa-miR-1260b, hsa-miR-197-3p, hsa-miR-148b-5p, hsa-miR-125a-5p, hsa-miR-4423-5p, hsa-miR-200b-3p, hsa-miR-367-5p, hsa-miR-6874-3p, hsa-miR-409-3p, hsa-miR-548d-5p, hsa-miR-4999-3p, hsa-miR-4524b-5p, hsa-miR-497-5p, hsa-miR-519a-5p, hsa-miR-4639-3p, hsa-miR-519c-5p, hsa-miR-520c-5p, hsa-miR-2053, hsa-miR-548j-5p, hsa-miR-6794-3p, hsa-miR-3157-3p, hsa-miR-195-5p,
hsa-miR-7850-5p, hsa-miR-4534, hsa-miR-8054, hsa-miR-6858-3p, hsa-miR-523-5p, hsa-miR-103a-3p, hsa-miR-27a-3p, hsa-miR-6514-5p, hsa-miR-200c-3p, hsa-miR-215-5p, hsa-miR-4683, hsa-miR-3157-5p, hsa-miR-548o-5p, hsa-miR-518d-5p, hsa-miR-1289, hsa-miR-5583-3p, hsa-miR-1537-5p, hsa-miR-1287-5p, hsa-miR-548a-5p, hsa-miR-483-5p, hsa-miR-1262, hsa-miR-15b-5p, hsa-miR-374b-3p, hsa-miR-149-5p, hsa-miR-876-5p,
hsa-miR-4684-5p, hsa-miR-4691-3p, hsa-miR-1303, hsa-miR-6501-5p, hsa-miR-4294
